Organism: Homo sapiens
Source: Harmonizome dataset COSMIC Cell Line Gene CNV Profiles
Set type: cell line
Association: gene-cell line associations by copy number variation of gene across cell lines
Measurement: copy number variation by microarray

High copy number (230):
MIR4715, ATP10A, LINC00929, LOC100128714, ISX, LOC642426, OR11H12, EMSY, LOC283214, DGAT2, WNT11, SERPINH1, KLHL35, PLEKHB1, PAAF1, SNORD15B, COA4, MOGAT2, B3GNT6, THAP12, MRPL48, LRRC32, OMP, MAP6, SNORD15A,
RPS3, ACER3, UVRAG, RAB6A, CAPN5, MYO7A, PPME1, FAM168A, TPBGL, DNAJB13, NEU3, UCP3, TSKU, UCP2, ARRB1, RELT, GUCY2EP, MIR326, GDPD5, P4HA3, SLCO2B1, ARHGEF17, P2RY6, OR2AT4, P2RY2,
PGM2L1, TENM4, SPCS2, FCHSD2, XRRA1, GDPD4, DEFB108B, KCTD21, USP35, ALG8, NDUFC2, PAK1, FAM86C1P, THRSP, ALG1L9P, KCTD14, NDUFC2-KCTD14, NARS2, RSF1, ANAPC15, LAMTOR1, AQP11, AAMDC, POLD3, GAB2,
KCNE3, CLNS1A, LIPT2, LRTOMT, NUMA1, IL18BP, RNF121, MIR3165, LOC100133315, LOC100129216, SGCE, KRTAP5-7, KRTAP5-8, KRTAP5-9, CASD1, PEG10, KRTAP5-11, NADSYN1, KRTAP5-10, DHCR7, FLJ42102, MIR3664, SHANK2-AS3, FASTKD3, MTRR,
MIR4636, MIR4458, LOC729506, RPL37, CARD6, PRKAA1, LOC100506548, SNORD123, TAS2R1, TTC33, SNORD72, SEMA5A, PTGER4, MROH2B, C7, LOC401177, PLCXD3, EGFLAM-AS4, EGFLAM-AS2, C6, SLC1A3, EGFLAM, FYB1, RICTOR, C9,
DAB2, IL7R, MIR3650, LIFR, DNAH5, SPEF2, LOC153684, OXCT1, HMGCS1, FBXO4, LOC648987, GHR, ANXA2R, LOC100506639, LOC100132356, RIMOC1, OSMR, TRIO, CCL28, ZBTB35, CAPSL, MRPS30, TMEM267, RANBP3L, SELENOP,
UGT3A1, MIR580, C5orf34, SKP2, LMBRD2, UGT3A2, CCDC152, PAIP1, HCN1, DNAJC21, PRLR, RAI14, AGXT2, RAD1, TTC23L, BRIX1, FGF10, NNT, MIR548K, FADD, PPFIA1, ANO1, FGF3, CTTN, LOC340107,
FGF4, FGF19, CCND1, LTO1, LARGE1, POTEG, POTEM, CHEK2P2, HERC2P3, HERC2P7, GOLGA6L6, GOLGA8CP, OR11H2, REREP3, C2CD3, MIR5579, MIR708, POTEB, NBEAP1, NF1P2, LOC727924, LOC646214, OR4N4, OR4N3P, OR4M2,
CXADRP2, RNF169, MIR4696, CHRDL2, OR4M1, OR4Q3, OR4K1, OR4K5, OR4N2, OR4K2, INTS4, SHANK2-AS1, LOC285692, CTNND2, LSP1P3, CDH6, PRDM9, CDH10, SHANK2, PMCHL1, CDH9, GUSBP1, CDH18, CDH12, IGHG1,
IGHE, IGHD, ADAM6, FAM30A, LINC00226

Low copy number (8):
HPS1, ZNF750, FAM171B, BAZ2B, ITGAV, UGT2B28, ZNF705B, LOC284344

Gene list: TE-15
Human esophageal squamous cell carcinoma cell line. (BRENDA Tissue and Enzyme Source Ontology, BTO_0004598)
